microRNA set: negative regulation of glycolytic process (GO:0045820)
Species: Mus musculus
Database: miEAA, GO Annotations indirect mature

microRNAs (59):
mmu-let-7b-5p, mmu-miR-106a-5p, mmu-miR-106b-5p, mmu-miR-10a-5p, mmu-miR-10b-5p, mmu-miR-1192, mmu-miR-124-3p, mmu-miR-125a-5p, mmu-miR-125b-5p, mmu-miR-1264-3p, mmu-miR-129-5p, mmu-miR-133a-3p, mmu-miR-140-5p, mmu-miR-149-5p, mmu-miR-150-5p, mmu-miR-155-5p, mmu-miR-15a-5p, mmu-miR-17-5p, mmu-miR-181a-5p, mmu-miR-185-5p, mmu-miR-1983, mmu-miR-1a-3p, mmu-miR-206-3p, mmu-miR-20a-5p, mmu-miR-22-3p,
mmu-miR-221-3p, mmu-miR-223-3p, mmu-miR-24-3p, mmu-miR-26a-5p, mmu-miR-27a-5p, mmu-miR-29a-3p, mmu-miR-29b-3p, mmu-miR-29c-3p, mmu-miR-3064-3p, mmu-miR-3065-5p, mmu-miR-30e-5p, mmu-miR-335-3p, mmu-miR-335-5p, mmu-miR-340-5p, mmu-miR-3473a, mmu-miR-350-3p, mmu-miR-363-5p, mmu-miR-376b-3p, mmu-miR-412-3p, mmu-miR-452-5p, mmu-miR-466f-3p, mmu-miR-466m-3p, mmu-miR-466o-3p, mmu-miR-467b-5p, mmu-miR-467e-5p,
mmu-miR-467h, mmu-miR-495-3p, mmu-miR-5101, mmu-miR-696, mmu-miR-742-3p, mmu-miR-7b-5p, mmu-miR-882, mmu-miR-9-5p, mmu-miR-93-5p
